# renal tubular transport disease

Organism: Homo sapiens
Source: Alliance of Genome Resources disease annotations
Evidence codes: IAGP association of genotype and phenotype; IEA electronic annotation

Genetic defects in the selective or non-selective transport functions of the KIDNEY TUBULES.

Associated genes (4):
- CLCN5 (Cl-/H+ antiporter 5): implicated via orthology, IEA based on Clcn5 (Rno)
- AUH (AU RNA binding methylglutaconyl-CoA hydratase): implicated, IAGP PMID:12434311
- CLDN16 (claudin 16): implicated, IAGP PMID:10390358
- SLC22A12 (solute carrier family 22 member 12): implicated, IAGP

Further genes annotated to more specific terms (86):
- SLC12A3 (solute carrier family 12 member 3)
- SCNN1A (sodium channel epithelial 1 subunit alpha)
- RHBG (Rh family B glycoprotein)
- WWP2 (WW domain containing E3 ubiquitin protein ligase 2)
- ATP6V1B1 (ATPase H+ transporting V1 subunit B1)
- HNF4G (hepatocyte nuclear factor 4 gamma)
- SLC4A2 (solute carrier family 4 member 2)
- HNF4A (hepatocyte nuclear factor 4 alpha)
- KCNJ1 (potassium inwardly rectifying channel subfamily J member 1)
- WHAMM (WASP homolog associated with actin, golgi membranes and microtubules)
- ATP6V0A2 (ATPase H+ transporting V0 subunit a2)
- WNK3 (WNK lysine deficient protein kinase 3)
- RRAGD (Ras related GTP binding D)
- DMP1 (dentin matrix acidic phosphoprotein 1)
- SLC4A4 (solute carrier family 4 member 4)
- CLCNKB (chloride voltage-gated channel Kb)
- HNRNPF (heterogeneous nuclear ribonucleoprotein F)
- STK39 (serine/threonine kinase 39)
- SLC7A9 (solute carrier family 7 member 9)
- EHHADH (enoyl-CoA hydratase and 3-hydroxyacyl CoA dehydrogenase)
- WWP1 (WW domain containing E3 ubiquitin protein ligase 1)
- CLCN4 (Cl-/H+ antiporter 4)
- SLC12A1 (solute carrier family 12 member 1)
- PHEX (phosphate regulating endopeptidase X-linked)
- AVPR2 (arginine vasopressin receptor 2)
- SCNN1G (sodium channel epithelial 1 subunit gamma)
- SLC4A7 (solute carrier family 4 member 7)
- CA2 (carbonic anhydrase 2)
- CTSB (cathepsin B)
- GATM (glycine amidinotransferase)
- CLCN3 (Cl-/H+ antiporter 3)
- WNK4 (WNK lysine deficient protein kinase 4)
- SLC4A9 (solute carrier family 4 member 9)
- SLC4A10 (solute carrier family 4 member 10)
- CLCNKA (chloride voltage-gated channel Ka)
- ATP6V1B2 (ATPase H+ transporting V1 subunit B2)
- WNK2 (WNK lysine deficient protein kinase 2)
- NHERF1 (NHERF family PDZ scaffold protein 1)
- TCIRG1 (T cell immune regulator 1, ATPase H+ transporting V0 subunit a3)
- FAM20C (FAM20C golgi associated secretory pathway kinase)
- SLC6A19 (solute carrier family 6 member 19)
- SCNN1B (sodium channel epithelial 1 subunit beta)
- NEDD4L (NEDD4 like E3 ubiquitin protein ligase)
- EGF (epidermal growth factor)
- NDUFAF6 (NADH:ubiquinone oxidoreductase complex assembly factor 6)
- BCS1L (BCS1 ubiquinol-cytochrome c reductase complex chaperone)
- SLC34A1 (solute carrier family 34 member 1)
- OCRL (OCRL inositol polyphosphate-5-phosphatase)
- CAMKMT (calmodulin-lysine N-methyltransferase)
- HECW1 (HECT, C2 and WW domain containing E3 ubiquitin protein ligase 1)
- ATP6V0A1 (ATPase H+ transporting V0 subunit a1)
- ATP6V0A4 (ATPase H+ transporting V0 subunit a4)
- SLC4A8 (solute carrier family 4 member 8)
- SLC1A1 (solute carrier family 1 member 1)
- BSND (barttin CLCNK type accessory subunit beta)
- RHCG (Rh family C glycoprotein)
- SLC5A2 (solute carrier family 5 member 2)
- SLC4A1 (solute carrier family 4 member 1 (Diego blood group))
- CLDN19 (claudin 19)
- RHCE (Rh blood group CcEe antigens)
- SLC4A11 (solute carrier family 4 member 11)
- SLC4A3 (solute carrier family 4 member 3)
- WNK1 (WNK lysine deficient protein kinase 1)
- NHERF4 (NHERF family PDZ scaffold protein 4)
- CUL3 (cullin 3)
- MAGED2 (MAGE family member D2)
- CTNS (cystinosin, lysosomal cystine transporter)
- KLHL3 (kelch like family member 3)
- PDZK1P1 (PDZ domain containing 1 pseudogene 1)
- PDZK1 (PDZ domain containing 1)
- HECW2 (HECT, C2 and WW domain containing E3 ubiquitin protein ligase 2)
- RHD (Rh blood group D antigen)
- SLC3A1 (solute carrier family 3 member 1)
- LRP2 (LDL receptor related protein 2)
- SLC34A3 (solute carrier family 34 member 3)
- SLC4A5 (solute carrier family 4 member 5)
- NEDD4 (NEDD4 E3 ubiquitin protein ligase)
- NR3C2 (nuclear receptor subfamily 3 group C member 2)
- FXYD2 (FXYD domain containing ion transport regulator 2)
- CYP11B1 (cytochrome P450 family 11 subfamily B member 1)
- NHERF2 (NHERF family PDZ scaffold protein 2)
- SLC36A2 (solute carrier family 36 member 2)
- SLC16A12 (solute carrier family 16 member 12)
- RHAG (Rh associated glycoprotein)
- FGF23 (fibroblast growth factor 23)
- CNNM2 (cyclin and CBS domain divalent metal cation transport mediator 2)

Identifier: DOID:447
Synonyms: inborn renal tubular transport disorder; Kidney Tubular Transport, Inborn Error; Kidney Tubular Transport, Inborn Errors; Renal Tubular Transport Errors; renal tubular transport, inborn error; renal tubular transport, inborn errors
Parent terms: is a kidney disease; is a inherited metabolic disorder
Child terms with annotated genes: Gitelman syndrome (4); Liddle syndrome (9); Dent disease (4); renal hypomagnesemia 5 with ocular involvement (1); renal hypomagnesemia 4 (1); renal hypomagnesemia 6 (1); renal hypomagnesemia 2 (1); renal hypomagnesemia 7, with or without dilated cardiomyopathy (1); hypophosphatemic nephrolithiasis/osteoporosis 2 (5); Donnai-Barrow syndrome (1); X-linked nephrolithiasis type I (1); nephrogenic syndrome of inappropriate antidiuresis (1); iminoglycinuria (1); oculocerebrorenal syndrome (2); Fanconi syndrome (9); renal tubular acidosis (24); Bartter disease (6); pseudohypoaldosteronism (11); Renal Aminoacidurias (6); Familial Hypophosphatemia (7); renal glycosuria (3)
